Gene list: RGL2
Species: Homo sapiens
Database: Harmonizome dataset Pathway Commons Protein-Protein Interactions
Description: ral guanine nucleotide dissociation stimulator-like 2.  (NCBI Entrez Gene Database, 5863)
Link: http://www.ncbi.nlm.nih.gov/gene/5863
Set type: interacting protein
Association: protein-protein associations from low-throughput or high-throughput protein-protein interaction data
Measurement: association by data aggregation

Genes (19):
CCDC90B CCND1 CDK4 CRMP1 EEF1G HRAS KAT5 KAT7 KPNA2 KRAS MAX MYC NRAS RAC1 RALA RALB RAP1B UBC UNC119
